Organism: Homo sapiens
Source: Enrichr library ARCHS4 TFs Coexp
Set type: genes whose expression correlates most with the named gene across public RNA-seq samples
Resource: http://amp.pharm.mssm.edu/archs4

Genes (299):
ABRACL AC011816.1 ADAMTS19 ANAPC11 ANKRD18CP APELA ARHGAP42 ARL2 ATP5IF1 ATP5ME ATP5MF ATP5MJ ATP5MK ATP5PF ATP5PO BCAT1 BEX3 BNIP3P22 BNIP3P26 BNIP3P9 BOLA2B BRD7 BUB1B-PAK6 C11orf58 C11orf98
C13orf42 C19orf84 C5orf34 CCNG1 CCNYL1 CDC123 CDC26 CDC42P1 CDK1 CEBPZ CECR2 CENPN CENPU CKS1B CKS2 CNIH4 CNMD COA3 COX16 COX5B COX6A1 COX7A2 COX7C COXFA4 CRIPTO
CTC-487M23.8 CTSV CYCSP35 CYP2S1 DCAF13P3 DDX18 DEPDC1B DGUOK DNAJC19 DPPA4 DPY30 DSCC1 EEF1E1 EEF1E1P1 EIF1AX EIF2S2 ELOB ELOC ENY2 EPHA1 EPHX3 ERVMER34-1 ESCO1 ETNPPL EXOSC8
FAM133B FAM162A FANCL FEZF1 FKBP3 FZD5 FZD7 G2E3 GINS2 GMNN GPATCH4 GPHA2 GRPR GTF3C6 GULP1 H2AZ1 HACD3 HAUS1 HELLS HHLA1 HIKESHI HLA-DPB2 HMGN3 HMGN5 HSPE1
JADE1 JARID2 KNOP1 KRT8P49 L1TD1 LAMTOR2 LARP7 LDHB LGR4 LIN28A LSM3 LSM5 LSM6 MAD2L1 MALSU1 METTL5 MGME1 MGST1 MMACHC MND1 MRPL11 MRPL13 MRPL20 MRPL32 MRPL39
MRPL42 MRPL50 MRPL51 MRPS18C MRPS21 MSH2 MT-CO2 MTA3 NAE1 NCALD NDUFA13 NDUFA3 NDUFA6 NDUFB1 NDUFB2 NDUFB4 NDUFB6 NDUFC1 NDUFS5 NFYB NLGN4X NOP10 NPM1 NR6A1 NRN1L
OIP5 PAPOLB PAWR PBDC1 PCLAF PDCD10 PET100 PFDN4 POLR2F POLR2I POLR3G POMP POU5F1B PPAT PPIG PPP1R14BP2 PRDM14 PRDX1 PRDX3 PRIM1 PRPF40A PSIP1 PSMA2 PSMA3 PSMA4
PSMB2 PSMB5 PSMB6 PSMD4P1 PSPC1P1 PTGR1 PTMA RAN RBIS RBPMS2 RBX1 RFC4 RIDA ROMO1 ROR1 RP11-108M9.5 RP11-240B13.2 RP11-411B6.6 RP11-481A20.10 RP11-486G15.1 RP11-486M3.3 RP11-618P17.4 RP11-640N20.6 RP11-701H24.9 RP11-977G19.10
RP4-613B23.5 RPA3 RPL12P25 RPL15 RPL21 RPL22L1 RPL23A RPL31 RPL35A RPL39L RPL41 RPL7 RPLP1 RPP21 RPP30 RPS14 RPS19 RPS20 RPS28 RPS4Y1 RPSAP16 RPSAP8 RRP15 RTRAF SALL4
SARNP SC5D SEM1 SEMA6A SERF1B SF3B6 SFRP1 SFRP2 SGO1 SINHCAF SLC16A1 SLC7A3 SLIRP SMPDL3B SNRPA1 SNRPB2 SNRPC SNRPD1 SNRPD2 SNRPD3 SNRPE SNRPF SNRPG SNRPN SNURF
SOX2 SOX21 SRY SS18L2 SSB SSBP1 SUMO1 SUMO2 SYT6 TBCA TCF7L1 TCF7L2 TERF1 TGIF1 THYN1 TIMM13 TIMM8B TMA16 TMA7 TMEM258 TMEM92 TOMM5 TOMM7 TRIM71 TRMT112
TXNDC17 UBL5 UCMA UGP2 UPK1A UQCC2 UQCC5 UQCR10 UQCRB UQCRH USP44 VASH2 VRTN WDHD1 WDR72 XRCC5 ZFP42 ZIC2 ZIC5 ZNF281 ZNF560 ZNF738 ZNF813 ZNF826P

Gene list: HESX1 human tf ARCHS4 coexpression
